microRNA set: RNA polymerase I activity (GO:0001054)
Species: Homo sapiens
Database: miEAA, GO Annotations indirect mature

microRNAs (302):
hsa-miR-1262, hsa-miR-5197-5p, hsa-miR-6867-5p, hsa-miR-6797-5p, hsa-miR-3158-5p, hsa-miR-940, hsa-miR-6511a-5p, hsa-miR-6133, hsa-miR-6893-5p, hsa-miR-4695-5p, hsa-miR-4519, hsa-miR-4506, hsa-miR-373-5p, hsa-miR-6810-5p, hsa-miR-6750-3p, hsa-miR-548au-5p, hsa-miR-194-5p, hsa-miR-548d-5p, hsa-miR-6769b-5p, hsa-miR-548i, hsa-miR-548bb-5p, hsa-miR-519b-3p, hsa-miR-374a-3p, hsa-miR-541-3p, hsa-miR-8063,
hsa-miR-4701-3p, hsa-miR-3657, hsa-miR-548ap-5p, hsa-miR-4505, hsa-miR-7704, hsa-miR-513b-3p, hsa-miR-4756-5p, hsa-miR-6840-3p, hsa-miR-676-3p, hsa-miR-1-3p, hsa-miR-1296-5p, hsa-miR-548ae-5p, hsa-miR-8062, hsa-miR-106b-5p, hsa-miR-4269, hsa-miR-3914, hsa-miR-4645-5p, hsa-miR-216a-5p, hsa-miR-9-5p, hsa-miR-7106-5p, hsa-miR-1972, hsa-miR-486-3p, hsa-miR-4266, hsa-miR-548w, hsa-miR-130b-3p,
hsa-miR-6130, hsa-miR-6165, hsa-miR-6838-5p, hsa-miR-548h-5p, hsa-miR-508-5p, hsa-miR-3929, hsa-miR-30c-1-3p, hsa-miR-500a-5p, hsa-miR-203a-3p, hsa-miR-149-5p, hsa-miR-6783-3p, hsa-miR-939-3p, hsa-miR-3670, hsa-miR-1911-3p, hsa-miR-3665, hsa-miR-4279, hsa-miR-6808-5p, hsa-miR-4722-3p, hsa-miR-96-5p, hsa-miR-20b-5p, hsa-miR-6750-5p, hsa-miR-365b-3p, hsa-miR-23a-5p, hsa-miR-371a-5p, hsa-miR-3926,
hsa-miR-296-5p, hsa-miR-1228-3p, hsa-miR-6769a-5p, hsa-miR-4768-3p, hsa-miR-378a-5p, hsa-miR-15b-5p, hsa-miR-548ak, hsa-miR-1236-3p, hsa-miR-410-3p, hsa-miR-2682-5p, hsa-miR-1343-3p, hsa-miR-744-5p, hsa-miR-548aq-5p, hsa-miR-92a-3p, hsa-miR-6715b-5p, hsa-miR-4456, hsa-miR-569, hsa-miR-23b-5p, hsa-miR-6132, hsa-miR-550a-3p, hsa-miR-6746-5p, hsa-miR-2355-3p, hsa-miR-6727-3p, hsa-miR-4753-5p, hsa-miR-766-5p,
hsa-miR-4739, hsa-miR-4698, hsa-let-7b-5p, hsa-miR-20a-5p, hsa-miR-1910-3p, hsa-miR-7160-5p, hsa-miR-186-3p, hsa-miR-4755-3p, hsa-miR-6806-5p, hsa-miR-6751-5p, hsa-miR-4485-5p, hsa-miR-134-5p, hsa-miR-1909-3p, hsa-miR-548c-5p, hsa-miR-4302, hsa-miR-3064-3p, hsa-miR-5582-5p, hsa-miR-548ab, hsa-miR-519d-3p, hsa-miR-6749-3p, hsa-miR-6747-3p, hsa-miR-6822-5p, hsa-miR-1976, hsa-miR-15a-5p, hsa-miR-199a-5p,
hsa-miR-6731-5p, hsa-miR-1297, hsa-miR-3652, hsa-miR-454-3p, hsa-miR-106a-5p, hsa-miR-3666, hsa-miR-200c-5p, hsa-miR-6513-3p, hsa-miR-548j-5p, hsa-miR-1264, hsa-miR-381-5p, hsa-miR-219b-3p, hsa-miR-4510, hsa-miR-26b-5p, hsa-miR-3144-5p, hsa-miR-1207-5p, hsa-miR-124-3p, hsa-miR-17-5p, hsa-miR-548ad-5p, hsa-miR-548ay-5p, hsa-miR-4716-5p, hsa-miR-4736, hsa-miR-6499-3p, hsa-miR-6722-3p, hsa-miR-589-3p,
hsa-miR-873-5p, hsa-miR-4764-3p, hsa-miR-302f, hsa-miR-4763-3p, hsa-miR-3663-5p, hsa-miR-218-5p, hsa-miR-4663, hsa-miR-7110-5p, hsa-miR-155-5p, hsa-miR-519a-3p, hsa-miR-99a-3p, hsa-miR-548am-5p, hsa-miR-449c-5p, hsa-miR-6846-5p, hsa-miR-519c-3p, hsa-miR-186-5p, hsa-miR-4765, hsa-miR-4652-5p, hsa-miR-548ar-5p, hsa-miR-548y, hsa-miR-4777-3p, hsa-miR-4324, hsa-miR-7158-3p, hsa-miR-6842-5p, hsa-miR-26a-5p,
hsa-miR-548at-5p, hsa-miR-6757-5p, hsa-miR-24-3p, hsa-miR-6820-3p, hsa-miR-548s, hsa-miR-6803-5p, hsa-miR-544b, hsa-miR-30c-2-3p, hsa-miR-4478, hsa-miR-1233-5p, hsa-miR-6842-3p, hsa-miR-3191-3p, hsa-miR-6736-5p, hsa-miR-505-5p, hsa-miR-4295, hsa-miR-8085, hsa-miR-4258, hsa-miR-4649-3p, hsa-miR-485-5p, hsa-miR-526b-3p, hsa-miR-374b-5p, hsa-miR-548o-5p, hsa-miR-130a-3p, hsa-miR-1236-5p, hsa-miR-3164,
hsa-miR-6771-5p, hsa-miR-5581-3p, hsa-miR-3118, hsa-miR-548as-5p, hsa-miR-4682, hsa-miR-1205, hsa-miR-587, hsa-miR-10a-5p, hsa-miR-4284, hsa-miR-4430, hsa-miR-6081, hsa-miR-4465, hsa-miR-4676-5p, hsa-miR-6778-5p, hsa-miR-5693, hsa-miR-1468-3p, hsa-miR-654-5p, hsa-miR-616-5p, hsa-miR-4779, hsa-miR-7-5p, hsa-miR-301b-3p, hsa-miR-4722-5p, hsa-miR-199b-5p, hsa-miR-4635, hsa-miR-665,
hsa-miR-132-3p, hsa-miR-371b-5p, hsa-miR-138-5p, hsa-miR-765, hsa-miR-1827, hsa-miR-374a-5p, hsa-miR-4673, hsa-miR-4669, hsa-miR-6742-3p, hsa-miR-548a-5p, hsa-miR-4680-5p, hsa-miR-559, hsa-miR-1237-5p, hsa-miR-203b-3p, hsa-miR-216a-3p, hsa-miR-5011-5p, hsa-miR-548e-5p, hsa-miR-6752-5p, hsa-miR-1249-5p, hsa-miR-548b-5p, hsa-miR-615-3p, hsa-miR-98-5p, hsa-miR-372-5p, hsa-miR-16-5p, hsa-miR-6835-5p,
hsa-miR-3679-3p, hsa-miR-4646-3p, hsa-miR-3176, hsa-miR-6884-5p, hsa-miR-6828-5p, hsa-miR-1200, hsa-miR-2467-3p, hsa-miR-6134, hsa-miR-4766-5p, hsa-miR-5787, hsa-miR-6878-5p, hsa-miR-6895-5p, hsa-miR-320a-3p, hsa-miR-424-5p, hsa-miR-6721-5p, hsa-miR-4251, hsa-miR-1321, hsa-miR-301a-3p, hsa-miR-3678-3p, hsa-miR-342-3p, hsa-miR-4704-3p, hsa-miR-4668-3p, hsa-miR-6836-5p, hsa-miR-6127, hsa-miR-4282,
hsa-miR-212-3p, hsa-miR-501-5p, hsa-miR-575, hsa-miR-6788-5p, hsa-miR-1277-5p, hsa-miR-4488, hsa-miR-339-5p, hsa-miR-548p, hsa-miR-93-5p, hsa-miR-15a-3p, hsa-miR-365a-3p, hsa-miR-4697-5p, hsa-miR-331-3p, hsa-miR-92a-2-5p, hsa-miR-6848-5p, hsa-miR-6852-5p, hsa-miR-34b-5p, hsa-miR-6129, hsa-miR-3681-3p, hsa-miR-423-3p, hsa-miR-3174, hsa-miR-497-5p, hsa-miR-128-3p, hsa-miR-17-3p, hsa-miR-580-3p,
hsa-miR-195-5p, hsa-miR-1257
